Curated Gene Ontology annotations of one organism
Evidence codes: EXP inferred from experiment

FMN adenylyltransferase activity (molecular function, GO:0003919)
- ribF (Bifunctional riboflavin kinase/FMN adenylyltransferase): enables, EXP PMID:3023344

riboflavin kinase activity (molecular function, GO:0008531)
- ribF: enables, EXP PMID:3023344

Organism: Corynebacterium ammoniagenes
